Organism: Sus scrofa
Source: Gene Ontology annotations
Aspect: biological process
Evidence codes: IBA biological aspect of ancestor; IEA electronic annotation

Genes annotated directly (2):
- CCDC66 (coiled-coil domain containing 66): involved in, IEA
- CEP290 (centrosomal protein 290): involved in, IBA

GO term: ciliary transition zone assembly
The aggregation, arrangement and bonding together of a set of components to form a ciliary transition zone.
Identifier: GO:1905349
Synonyms: cilial transition zone assembly; cilial transition zone formation; ciliary transition zone formation; cilium transition zone assembly; cilium transition zone formation
Parent terms: is a cellular component assembly; part of cilium assembly
